Organism: Homo sapiens
Source: ChEA3 tissue library, upper GI
Content: genes co-expressed with the factor in samples of this tissue

Co-expressed genes (300):
RP11-51C14.1, RP11-1079K10.1, RP11-107F6.4, RP11-49P4.7, MTND5P28, ISM2, NDUFB4P3, RP3-401D24.1, HES5, CACYBPP2, RP11-941H19.2, AC087163.2, THRAP3P1, SLC39A12, TUBBP8, GAPDHP70, ZFYVE9P1, SEPTIN7P8, RP5-1099D15.1, CTD-2026G22.1, HNRNPCP3, DCLK3, GOLT1A, MTND4P16, APOBEC3H,
RP11-439L8.2, MTND5P26, PAX8, EEF1GP4, CUZD1, SPEF1, F13B, RP11-178C3.1, CYREN, CH507-42P11.1, KRT1, TET1P1, PIN4P1, PTPRN, ZNF513, UQCC4, ZNF573, AKAP3, TOP3BP1, SPATC1L, RPL37P3, SYT8, WBP11P1, DNAAF3, RPL12P11,
C11orf16, ESM1, CTD-2666L21.2, MYH15, TEKT4, GIMAP5, PRDM15, TEX26, DCST2, DNASE1L3, ACOT4, FAM131C, RP11-456P18.2, SAMD7, RP1-96H9.5, IDNK, ABCC13, ANKRD19P, RP1-168P16.3, AC010091.1, RNASEH1, ZFP91-CNTF, CPZ, CFAP126, FBXO27,
SSX2, RCVRN, C2CD4B, DYDC1, SMARCD3, GYPE, CITED1, EVX2, CCDC13, RASSF10, KCNC3, GNA14, MYL4, R3HDM2P2, C8orf48, OLIG2, EBLN2, DYNLT4, ADGRG7, FAM162B, MMEL1, LRFN3, ABCA11P, TGDS, TLR7,
PTMAP8, MSL3B, PRXL2C, CGB2, TMEM161BP1, PPM1H, DCAF12, NOX1, ZSCAN21, PDCD6IPP2, UBE2O, MARK2P4, RP11-1348G14.1, DDAH1, RPS15AP12, AL596220.1, GLP2R, SLC16A7, TEKT2, RP11-478B9.2, LEMD1, AC010886.2, GRK5, TCERG1L, CCND3,
CENPS, RP4-539M6.19, BRINP1, MEGF6, STOX2, ZNF274, HBG1, RPL31P35, PRAMEF17, RP11-51F16.8, CTD-2301A4.3, RP4-799P18.5, GUSBP1, CH17-60O17.11, IGHVII-44-2D, CABCOCO1, NCLN, RP11-10D7.5, KRTAP4-16, GPX6, FASLG, RP11-146B14.1, AC005262.4, ST8SIA3, KATNB1,
RPL24P7, WSCD1, LCORL, MRLN, ADAMTS12, EDN1, ZNF232, AC006386.1, AC012005.1, HMGB1P39, HSD17B10, RPS10P5, PLA2G4D, ONECUT2, RPL13P12, RAB15, WDR93, NPAP1, MRE11, CNOT6, CYS1, SLC35G3, ASF1B, EPHA6, LRRC46,
ROPN1L, PAX3, PRDX5, ZDHHC6, COA3, PRDM8, BARX2, RP1-130L23.1, PRDM7, RPL3P9, RRAGC, THNSL2, SLC26A6, ATP1A4, HDAC8, TTC4, RP13-228J13.5, CDC42P6, CATSPERD, ADSS2, FAM86C2P, GPR26, FIMP1, GABARAPL2, RUMY3,
SSX2B, ZYG11A, CTC-398G3.2, HSF1, ANKRD42, RPS4XP19, OSBPL5, EEF1A1P19, MIGA2, ZNF747, POLM, NOD2, RP11-643G16.4, FBXO16, FRAT2, GCH1, EEF1GP5, FRMPD2, SBK1, P4HA2, SYF2, TFAP2C, CLPX, RBM22, NRROS,
GON7, PARN, IGF2BP3, RP11-73B8.1, C8orf58, KCTD18, AC019109.1, RP11-321N4.5, FBXO7, MRPS7, CD160, PSG5, EARS2, PPM1G, TUBB1, SAMTOR, PPM1E, ASCC3, ZNF223, SPATS1, STK36, BBS10, RBFOX1, MTCP1, OPRM1,
BORCS8, CRB1, ZNF775, RAB9B, C12orf56, PTCHD1, RP11-367G18.2, CBARP, TTC39A, CCDC89, GNA13, PPP1R13L, ECHDC3, RFLNB, DYDC2, HBG2, RP11-353N4.5, HBA2, POPDC1, KCNK12, SAXO2, JADE3, NELFE, CCDC90B, ZNF717,
FAM181B, FOXG1, CD200R1, REDIC1, HOXC6, H3C10, ERGIC3, ETAA1, ISCA1, MID2, AKAP19, BOD1, RORB, WWP1, CEP104, IFT140, ARL16, GABRA1, PBX3, PLEKHA8, CATSPERT, RP11-886H22.1, ELOVL2, STOML3, MRPS10

Transcription factor: OLIG3 (oligodendrocyte transcription factor 3)
